PMC6308911-mmc1.xlsx-ENCODE IR IGH NGH-Unnamed 29 INSR
Homo sapiens, Enrichr library Rummagene kinases

Study: PMC6308911
Set type: gene sets mined from supplementary tables of open-access papers
Resource: https://rummagene.com/

Genes (59):
ACVR2A ANK3 ANO4 AR B4GALT6 BCL2L1 CD302 COL7A1 CRISPLD2 CYP7B1 DNASE1L1 EEF1A2 ELMO1 EZR FRAS1 GABRA5 GNG11 GPRC5C HOPX IGF1 IGSF10 IL17RC IL6 KCNAB1 KIT
LARP6 LGI4 LRFN4 MAF MET MMP17 MTUS1 MX1 MX2 OLFM2 PCDH9 PFKL PI15 PLXDC2 RAMP1 RARRES2 RBMS3 RGCC RPA2 RUNX1T1 SDK1 SFRP2 SFRP4 SLC16A12 SLCO4C1
SMPDL3A SNRPE TBC1D1 TERF1 TGFBR1 TLR3 TTC14 XRCC1 ZRANB2
